Transcription factor: SREBF2 (sterol regulatory element binding transcription factor 2)
Species: Homo sapiens
Database: ChEA3 tissue library, breast
Content: genes co-expressed with the factor in samples of this tissue

Co-expressed genes (300):
APP, MICALL1, ACO2, CLSTN1, ADGRG1, DGCR2, DHCR7, C22orf23, TMEM184B, TMEM63B, LIMK2, CNOT12, DHCR24, PLXNB2, IPO13, NDST1, TAB1, LSS, ZBED4, HIRA, HMGCS1, PACSIN2, DAB2IP, SH3BP1, TTLL12,
NCLN, FDFT1, SEC61A1, SEMA4B, LAMP1, SERINC2, TM9SF4, SLC9A1, NFE2L1, MOGS, CAPN1, ZDHHC5, ASIC1, ITGB4, CDH3, RTKN, LSR, GANAB, MSMO1, FURIN, NECTIN1, C6orf15, SLC7A1, MAP4, SDC1,
MGAT4B, SCAP, CHPF, SPINT1, P3H2, CLPTM1, ELOVL4, SCARB1, TINAGL1, MINK1, SLC25A23, RASSF10, TMEM79, SIRPA, ATRN, BCR, FGFBP1, SLC20A2, SDF4, EXT2, PPP1R14C, HMGCR, OGDH, MVD, ELOVL1,
GPR153, PTPN23, ACSS2, TMEM214, JUP, RIPK4, SOX9, PYGB, IGSF8, PLCB3, PCDHGC3, AGRN, FDPS, MPZL1, ATP1A1, ALG12, IRX4, CDC42EP1, CD109, SH3GL1, EFNB1, CHPF2, DSC3, NHSL3, RPS6KA1,
TPRG1L, TNFAIP1, KIAA1671, IGF2R, TBC1D14, GALNT18, TMBIM1, SYVN1, MYH9, KRT16, CSNK1E, ATP2A2, MMP15, PRKCSH, TMEM129, SEMA3F, CLCA4, PKP3, PTPRF, DAG1, CHST3, RTN4R, TMEM102, IFFO2, OSMR,
GALNT2, C1orf116, COL17A1, BSG, LAMB3, PLBD2, PLOD3, CARD10, TRIM29, FAT2, FBXO2, IRF6, LRRC8A, GBF1, USP19, FADS2, ENTREP3, CEP170B, PPP2R5B, KLK5, CLCA2, PTGFRN, TSPO, TNFRSF21, MVK,
VARS1, CARD18, HAS3, C1QTNF12, ARHGEF37, ADM2, NT5DC2, CD276, NOTCH1, ACLY, ESYT1, RTL6, KRT6B, IRX1, GRAMD4, KCTD11, SLC6A15, BRD1, MFN2, TICAM1, GRN, COL7A1, ARSI, ANKRD52, CYP39A1,
DSG3, GM2A, ARHGEF4, TNFRSF10B, HNRNPUL2-BSCL2, PCBP4, LDLR, CTSV, RRBP1, SRPRA, ATP13A2, BACE2, JAG2, ZC3H7B, PTDSS2, GJB5, PROM2, PERP, FLRT3, THSD1, GNA11, RAET1G, FRMD8, PSKH1, TENM2,
CDR2L, TUSC3, FJX1, CADM4, SLC2A1, PKP1, PITPNM1, ADAM15, PEX5, AP3D1, DLL1, SUN2, PNLIPRP3, BAHD1, OSBP, CCDC8, IGFL3, EPHB3, MFSD12, RAI1, SLC12A4, LGALS7, TACSTD2, PLXNA1, STEAP3,
LAMC2, TRPC4AP, SMOC1, SLC6A11, MBD1, PI4K2A, CCNA1, SLC18B1, ERF, SH3RF2, SND1, KLHL21, SLC35A4, LAMA3, CALML3, TMEM132A, PTK7, DSP, SMPDL3B, DSG2, CDH13, AHNAK2, ITPR3, COL4A6, DDOST,
LLGL1, CLDN1, ITGA6, UQCRC1, PLOD1, TMED9, ACTN4, CNTN3, MELTF, SLC35F3, ZBTB45, PRSS8, GPR107, CERS3, IVL, TRIB3, CSNK1G2, ARSA, TOLLIP, LPCAT2, FMNL2, ST14, LRRC41, PALLD, MMP10,
FSCN1, LARGE2, ITGA3, PEDS1-UBE2V1, SLC3A2, TMEM250, ACTN1, PRNP, ATG9A, KLF5, MST1R, EFNB2, KRT14, GSK3A, B4GALT2, SERPINB5, BCL2L2, KLK8, ACACA, TMEM256-PLSCR3, PRRG2, TRABD, HYOU1, MKNK2, SNX33
